GO term: complement component C3b binding
Species: Pseudomonas aeruginosa PAO1
Database: Gene Ontology annotations
Description: Binding to a C3b product of the complement cascade.
Identifier: GO:0001851
Parent terms: is a opsonin binding; is a complement binding
Aspect: molecular function
Evidence codes: IPI physical interaction

Genes annotated directly (1):
- oprF (outer membrane porin F): enables, IPI with UniProtKB:P01024 PMID:25964476
